Organism: Homo sapiens
Source: miEAA, miRWalk GO mature

microRNAs (13):
hsa-miR-1301-3p, hsa-miR-124-3p, hsa-miR-98-5p, hsa-miR-335-5p, hsa-let-7a-5p, hsa-miR-26a-5p, hsa-miR-21-5p, hsa-miR-365a-3p, hsa-miR-1-3p, hsa-miR-155-5p, hsa-miR-23a-3p, hsa-miR-122-5p, hsa-miR-145-5p

microRNA set: GO0002446 neutrophil mediated immunity
